Organism: Homo sapiens
Source: DisGeNET, curated associations
Class: Neoplastic Process

Associated genes (10):
- ATM (ATM serine/threonine kinase): score 0.40; ORPHANET; 1 papers
- TP53 (tumor protein p53): score 0.40; ORPHANET; 5 papers
- CCND1 (cyclin D1): score 0.33; ORPHANET; 0 papers
- P2RX7 (purinergic receptor P2X 7): score 0.31; ORPHANET; 1 papers
- IGHV3-21 (immunoglobulin heavy variable 3-21): score 0.31; ORPHANET; 4 papers
- ARL11 (ARF like GTPase 11): score 0.31; ORPHANET; 1 papers
- IGHG1 (immunoglobulin heavy constant gamma 1 (G1m marker)): score 0.30; ORPHANET; 0 papers
- RPS15 (ribosomal protein S15): score 0.30; ORPHANET; 2 papers
- IKZF3 (IKAROS family zinc finger 3): score 0.30; ORPHANET; 1 papers
- POT1 (protection of telomeres 1): score 0.30; ORPHANET; 1 papers

Disease: B-CELL MALIGNANCY, LOW-GRADE
UMLS: C1868683
